# Germ cells, Testicle

Organism: Homo sapiens
Source: singleCellBase
Tissue: Testicle

Markers, PMID 31462300 (1):
- DDX4 (DEAD-box helicase 4)

Markers, PMID 30315278 (8):
DAZL, DMRTB1, MAGEA4, PRM2, SPO11, SYCP3, TNP1, ZPBP

Markers, PMID 31462300 (7):
- DDX4 (DEAD-box helicase 4)
- FGFR3 (fibroblast growth factor receptor 3)
- MAGEA4 (MAGE family member A4)
- RHOXF1 (Rhox homeobox family member 1)
- RHOXF2 (Rhox homeobox family member 2)
- RHOXF2B (Rhox homeobox family member 2B)
- UTF1 (undifferentiated embryonic cell transcription factor 1)

Markers, PMID 31928944 (4):
FGFR3, PRM3, SYCP3, UTF1

Markers, PMID 30315278 (6):
IGF2, CFD, IGF1, HSD17B3, DLK1, IGFBP5

Markers, PMID 33173058 (1):
DLK1

Subtypes: Pan germ cells; Leydig cells
Papers: High-resolution analysis of germ cells from men with sex chromosomal aneuploidies reveals normal transcriptome but impaired imprinting | The adult Human testis transcriptional cell atlas | The Dynamic Transcriptional Cell Atlas of Testis Development during Human Puberty | Single-cell analysis of developing and azoospermia Human testicles reveals central role of Sertoli cells
